Organism: Mus musculus
Source: Gene Ontology annotations
Aspect: biological process
Evidence codes: IDA direct assay; IMP mutant phenotype

Genes annotated directly (7):
- Pou5f1 (POU domain, class 5, transcription factor 1): acts upstream of or within, IDA (results in commitment to endodermal cell) PMID:10742100
- Paf1 (Paf1, RNA polymerase II complex component): involved in, IMP PMID:19345177
- Ctr9 (CTR9 homolog, Paf1/RNA polymerase II complex component): involved in, IMP PMID:19345177
- Leo1 (Leo1, Paf1/RNA polymerase II complex component): involved in, IMP PMID:19345177
- Ctnnb1 (catenin beta 1): acts upstream of or within, IMP (occurs in foregut diverticulum endoderm; results in commitment to endodermal cell) PMID:12194849
- Rtf1 (RTF1, Paf1/RNA polymerase II complex component): involved in, IMP PMID:19345177
- Cdc73 (cell division cycle 73, Paf1/RNA polymerase II complex component): involved in, IMP PMID:19345177

Further genes annotated to more specific terms (6):
Sox2, Eomes, Nanog, Sox17, Gata6, Hnf1b

GO term: endodermal cell fate commitment
The cell differentiation process that results in commitment of a cell to become part of the endoderm.
Identifier: GO:0001711
Synonyms: endoderm cell fate commitment
Parent terms: is a cell fate commitment involved in formation of primary germ layer; part of endodermal cell differentiation
Child terms with annotated genes: endodermal cell fate specification (6); endodermal cell fate determination (2)
